# 1,4-alpha-oligoglucan phosphorylase activity

Organism: Candidozyma auris
Source: Gene Ontology annotations
Aspect: molecular function
Evidence codes: IEA electronic annotation

Catalysis of the reaction: 1,4-alpha-D-glucosyl(n) + phosphate = 1,4-alpha-D-glucosyl(n-1) + alpha-D-glucose 1-phosphate.

Genes annotated directly (3):
- CJI97_002346: enables, IEA
- CJI97_003351: enables, IEA
- B9J08_003276: enables, IEA

Identifier: GO:0004645
Parent terms: is a hexosyltransferase activity
Child terms with annotated genes: glycogen phosphorylase activity (1)
